# regulation of DNA replication origin binding (GO:1902595)

Organism: Mus musculus
Source: miEAA, GO Annotations indirect mature

microRNAs (4):
mmu-miR-143-3p, mmu-miR-1955-3p, mmu-miR-203-3p, mmu-miR-3572-3p
